Uraciluria
Homo sapiens, Human Phenotype Ontology gene annotations

Increased concentration of uracil in the urine.

Identifier: HP:0012127
Synonyms: High urine uracil levels
Parent terms: is a Abnormal urinary pyrimidine level

Genes with this phenotype in their diseases (2):
- DPYD (dihydropyrimidine dehydrogenase): dihydropyrimidine dehydrogenase deficiency (OMIM:274270); Dihydropyrimidine dehydrogenase deficiency (ORPHA:1675, very frequent)
- DPYS (dihydropyrimidinase): Dihydropyrimidinuria (ORPHA:38874, frequent); dihydropyrimidinuria (OMIM:222748, 2/2)
